Organism: Caenorhabditis elegans
Source: WormBase development annotations

Genes expressed at this stage (2):
- ref-1 (Regulator of fusion ref-1): WBPaper00040986
- egl-27 (Egg-laying defective protein 27;GATA-type domain-containing protein): WBPaper00040986

Life stage: 93 min post first-cleavage Ce
The time period encompassing the 93rd minute post first cleavage at 20 Centigrade with respect to Sulston's lineage tree.
Identifier: WBls:0000204
Parent terms: is a occurrent; is a C. elegans life stage occurring during blastula embryo; part of blastula embryo Ce
